Organism: Danio rerio
Source: Alliance of Genome Resources disease annotations
Evidence codes: IEA electronic annotation

Associated genes (7):
- plaua (plasminogen activator, urokinase a): implicated via orthology, IEA based on PLAU (Hsa)
- spp1 (secreted phosphoprotein 1): implicated via orthology, IEA based on SPP1 (Hsa)
- add3a (adducin 3 (gamma) a): marker via orthology, IEA based on Add3 (Rno)
- f2 (coagulation factor II, thrombin): implicated via orthology, IEA based on F2 (Hsa)
- il1fma (interleukin-1 family member A): implicated via orthology, IEA based on IL1RN (Hsa)
- plaub (plasminogen activator, urokinase b): implicated via orthology, IEA based on PLAU (Hsa)
- ggcx (gamma-glutamyl carboxylase): marker via orthology, IEA based on Ggcx (Rno)

Further genes annotated to more specific terms (50):
slc9a3.2, pth1a, epx, rgs14a, aprt, oxgr1a.2, cahz, slc3a1, ambp, rgs14b, clcn5b, cd44b, ocrl, slc26a1, slc7a9, clcn3, slc34a1a, nherf1b, casr, pth1b, clcn5a, fn1a, yap1, clcn4, flt4,
slc34a1b, mgp, tgfb1a, pdgfra, bglap, csf1rb, znf365, kdrl, oxgr1a.3, mpx, kdr, flt1, cat, wwtr1, camkmt, bglapl, pdgfrb, slc9a5, tlr4ba, slc9a3.1, nherf1a, kita, gsr, oxgr1a.1, fn1b

Disease: urolithiasis
A urinary system disease that is characterized by the formation of stony concretions in the bladder or urinary tract.
Identifier: DOID:0080653
Synonyms: urinary lithiasis
Parent terms: is a urinary system disease
Child terms with annotated genes: adenine phosphoribosyltransferase deficiency (1); nephrolithiasis (49); cystinuria (3)
